# H3K27ac_mammary epithelial cell_hg19_1

Organism: Homo sapiens
Source: Harmonizome dataset ENCODE Histone Modification Site Profiles
Set type: histone modification site profile
Association: gene-histone modification site profile associations by modification of histone near gene in cell line
Measurement: histone DNA-binding by ChIP-seq

Genes (2162):
A2ML1, AAAS, AACS, AADAT, AAGAB, AAK1, AAMDC, AAMP, AANAT, AAR2, AARD, AARS1, AARS2, AARSD1, AASDH, AASDHPPT, AASS, AATF, ABAT, ABCA1, ABCA11P, ABCA12, ABCA15P, ABCA5, ABCA7,
ABCB10, ABCB6, ABCB7, ABCB8, ABCB9, ABCC1, ABCC10, ABCC4, ABCC5, ABCD1, ABCD2, ABCD3, ABCD4, ABCE1, ABCF2, ABCF3, ABCG1, ABCG2, ABHD11, ABHD12, ABHD13, ABHD14A, ABHD14A-ACY1, ABHD14B, ABHD15,
ABHD17A, ABHD17B, ABHD17C, ABHD18, ABHD2, ABHD3, ABHD4, ABHD5, ABHD6, ABI1, ABI2, ABL1, ABL2, ABLIM1, ABLIM2, ABLIM3, ABRACL, ABT1, ABTB1, ABTB2, ABTB3, ACAA1, ACAA2, ACACA, ACAD10,
ACAD11, ACAD8, ACAD9, ACADM, ACADSB, ACADVL, ACAP2, ACAP3, ACAT1, ACAT2, ACBD3, ACBD5, ACBD6, ACCS, ACD, ACER2, ACER3, ACIN1, ACLY, ACMSD, ACO1, ACO2, ACOT1, ACOT13, ACOT2,
ACOT7, ACOT8, ACOT9, ACOX1, ACOX3, ACP1, ACP2, ACP3, ACP6, ACSF2, ACSF3, ACSL1, ACSL3, ACSL4, ACSL5, ACSM3, ACSS1, ACSS2, ACTA2, ACTBL2, ACTG1, ACTL10, ACTL6A, ACTMAP, ACTN3,
ACTR10, ACTR1A, ACTR1B, ACTR2, ACTR3, ACTR3B, ACTR5, ACTR6, ACTR8, ACTRT3, ACVR1, ACVR1B, ACVR2A, ACVR2B, ACY1, ACY3, ACYP1, ACYP2, ADA, ADAM10, ADAM15, ADAM17, ADAM19, ADAM8, ADAM9,
ADAMTS1, ADAMTS12, ADAMTS4, ADAMTS6, ADAMTS7, ADAMTS9, ADAMTS9-AS2, ADAMTSL4, ADAMTSL5, ADAR, ADARB1, ADAT1, ADAT2, ADAT3, ADCK1, ADCK2, ADCK5, ADCY3, ADCY6, ADCY9, ADD1, ADD3, ADGRA3, ADGRE2, ADGRE5,
ADGRF1, ADGRF3, ADGRF4, ADGRG6, ADGRL2, ADH5, ADHFE1, ADI1, ADIPOR1, ADIPOR2, ADIRF, ADISSP, ADK, ADM, ADNP, ADNP2, ADO, ADORA3, ADPGK, ADPRH, ADPRM, ADPRS, ADRB2, ADRM1, ADSL,
ADSS2, AEBP2, AEN, AFAP1, AFAP1-AS1, AFAP1L1, AFAP1L2, AFF1, AFF4, AFG3L1P, AFG3L2, AFMID, AFTPH, AGA, AGAP1, AGAP11, AGAP3, AGBL2, AGBL3, AGBL5, AGER, AGFG1, AGFG2, AGGF1, AGK,
AGL, AGO1, AGO2, AGO3, AGO4, AGPAT1, AGPAT2, AGPAT3, AGPAT4, AGPAT5, AGPS, AGR2, AGRN, AGTPBP1, AGTRAP, AHCTF1, AHCYL1, AHCYL2, AHDC1, AHI1, AHNAK2, AHSA1, AHSA2P, AIDA, AIFM1,
AIFM2, AIG1, AIMP1, AIMP2, AIP, AIRIM, AJAP1, AK1, AK2, AK3, AK4, AK7, AK8, AK9, AKAP1, AKAP10, AKAP11, AKAP13, AKAP17A, AKAP7, AKAP8, AKAP8L, AKAP9, AKIP1, AKIRIN1,
AKIRIN2, AKR1A1, AKR1B1, AKR1B10, AKR1B15, AKR1C1, AKR1C2, AKR1C3, AKR1D1, AKR7A2, AKT1, AKT1S1, AKT2, AKT3, AKTIP, ALAD, ALAS1, ALCAM, ALDH16A1, ALDH18A1, ALDH1A3, ALDH1B1, ALDH1L2, ALDH3A1, ALDH3A2,
ALDH4A1, ALDH6A1, ALDH7A1, ALDH9A1, ALDOA, ALDOC, ALG1, ALG10, ALG10B, ALG11, ALG12, ALG13, ALG14, ALG2, ALG3, ALG5, ALG6, ALG8, ALG9, ALKBH1, ALKBH2, ALKBH3, ALKBH4, ALKBH5, ALKBH6,
ALKBH7, ALKBH8, ALMS1, ALOX12P2, ALOX15B, ALOXE3, ALPK1, ALS2, ALS2CL, ALYREF, AMACR, AMD1, AMDHD1, AMDHD2, AMER1, AMFR, AMMECR1L, AMN1, AMOTL1, AMOTL2, AMPD2, AMPD3, AMT, AMZ2, AMZ2P1,
ANAPC1, ANAPC10, ANAPC11, ANAPC13, ANAPC15, ANAPC16, ANAPC2, ANAPC4, ANAPC5, ANAPC7, ANG, ANGEL1, ANGEL2, ANGPT1, ANGPTL4, ANGPTL5, ANK2, ANK3, ANKAR, ANKEF1, ANKFY1, ANKH, ANKHD1, ANKHD1-EIF4EBP3, ANKIB1,
ANKK1, ANKLE2, ANKRA2, ANKRD10, ANKRD11, ANKRD13A, ANKRD13C, ANKRD13D, ANKRD16, ANKRD17, ANKRD18A, ANKRD2, ANKRD22, ANKRD24, ANKRD26, ANKRD27, ANKRD28, ANKRD30BL, ANKRD31, ANKRD33B, ANKRD34A, ANKRD36, ANKRD36B, ANKRD37, ANKRD39,
ANKRD40, ANKRD42, ANKRD46, ANKRD49, ANKRD50, ANKRD52, ANKRD53, ANKRD54, ANKRD6, ANKRD65, ANKRD9, ANKS1A, ANKS3, ANKS6, ANKUB1, ANKZF1, ANLN, ANO10, ANO6, ANO8, ANP32A, ANP32B, ANP32E, ANTXR1, ANTXR2,
ANXA1, ANXA11, ANXA2, ANXA3, ANXA4, ANXA7, ANXA8L1, ANXA9, AOPEP, AP1AR, AP1B1, AP1G1, AP1G2, AP1M1, AP1M2, AP1S1, AP1S2, AP1S3, AP2A1, AP2A2, AP2B1, AP2M1, AP2S1, AP3B1, AP3D1,
AP3M1, AP3M2, AP3S1, AP3S2, AP4B1, AP4E1, AP4M1, AP4S1, AP5M1, AP5S1, AP5Z1, APAF1, APBA3, APBB2, APBB3, APC, APEH, APEX1, APEX2, APH1A, APH1B, API5, APIP, APLF, APLP2,
APMAP, APOBEC3B, APOBEC3C, APOBEC3D, APOBEC3F, APOBEC3G, APOBEC3H, APOC1, APOL2, APOL6, APOM, APOO, APOOL, APPBP2, APPL1, APPL2, APRT, APTX, AQP3, AQP6, AQP9, AQR, ARAF, ARAP1, ARAP2,
ARAP3, ARCN1, AREG, AREL1, ARF3, ARF4, ARF5, ARFGAP1, ARFGAP2, ARFGAP3, ARFGEF1, ARFGEF2, ARFIP1, ARFIP2, ARFRP1, ARG2, ARHGAP1, ARHGAP10, ARHGAP11A, ARHGAP11B, ARHGAP12, ARHGAP17, ARHGAP18, ARHGAP19, ARHGAP19-SLIT1,
ARHGAP22, ARHGAP24, ARHGAP26, ARHGAP27, ARHGAP29, ARHGAP31, ARHGAP32, ARHGAP4, ARHGAP40, ARHGAP42, ARHGAP5, ARHGAP5-AS1, ARHGAP8, ARHGDIA, ARHGDIB, ARHGEF10, ARHGEF11, ARHGEF12, ARHGEF16, ARHGEF17, ARHGEF18, ARHGEF2, ARHGEF26, ARHGEF26-AS1, ARHGEF28,
ARHGEF3, ARHGEF37, ARHGEF38, ARHGEF39, ARHGEF4, ARHGEF40, ARID1A, ARID2, ARID3A, ARID3B, ARID4A, ARID4B, ARID5A, ARID5B, ARIH1, ARIH2, ARIH2OS, ARK2N, ARL1, ARL10, ARL13B, ARL14, ARL14EP, ARL15, ARL16,
ARL2, ARL2-SNX15, ARL2BP, ARL3, ARL4A, ARL4D, ARL5A, ARL5B, ARL6, ARL6IP1, ARL6IP4, ARL6IP6, ARL8A, ARL9, ARMC1, ARMC10, ARMC2, ARMC3, ARMC5, ARMC6, ARMC7, ARMC8, ARMC9, ARMCX1, ARMCX3,
ARMCX4, ARMCX5, ARMCX5-GPRASP2, ARMCX6, ARMH1, ARMH3, ARNT, ARPC1A, ARPC1B, ARPC2, ARPC3, ARPC4, ARPC4-TTLL3, ARPC5, ARPC5L, ARPP19, ARRB2, ARRDC1, ARRDC1-AS1, ARRDC2, ARRDC3, ARRDC4, ARSA, ARSB, ARSD,
ARSI, ARSJ, ARSK, ART3, ART4, ARTN, ARV1, ASAH1, ASAH2B, ASAP1, ASAP2, ASAP3, ASB1, ASB13, ASB16-AS1, ASB3, ASB5, ASB6, ASB7, ASB8, ASB9, ASCC1, ASCC2, ASCC3, ASF1A,
ASF1B, ASH1L, ASH2L, ASL, ASNS, ASNSD1, ASPHD2, ASPM, ASPN, ASPSCR1, ASS1, ASTE1, ASXL1, ASXL2, ATAD1, ATAD2, ATAD2B, ATAD3A, ATAD3B, ATAD5, ATE1, ATF1, ATF2, ATF3, ATF4,
ATF5, ATF6, ATF6B, ATF7, ATF7IP, ATF7IP2, ATG10, ATG101, ATG12, ATG13, ATG14, ATG16L1, ATG16L2, ATG2A, ATG2B, ATG3, ATG4A, ATG4B, ATG4C, ATG4D, ATG5, ATG7, ATG9A, ATIC, ATL1,
ATL2, ATM, ATMIN, ATOH7, ATOX1, ATP10D, ATP11A, ATP11B, ATP13A1, ATP13A2, ATP1A1-AS1, ATP1B3, ATP2C1, ATP5F1A, ATP5F1B, ATP5F1C, ATP5F1D, ATP5F1E, ATP5IF1, ATP5MC1, ATP5MC2, ATP5MC3, ATP5ME, ATP5MF, ATP5MF-PTCD1,
ATP5MG, ATP5MJ, ATP5PB, ATP5PD, ATP5PF, ATP5PO, ATP6AP1, ATP6AP2, ATP6V0A1, ATP6V0A2, ATP6V0B, ATP6V0C, ATP6V0D1, ATP6V0E1, ATP6V0E2, ATP6V1A, ATP6V1B2, ATP6V1C1, ATP6V1D, ATP6V1E1, ATP6V1F, ATP6V1G2, ATP6V1H, ATP7A, ATP7B,
ATP8A1, ATP8B1, ATP8B2, ATP8B3, ATP9A, ATP9B, ATPAF1, ATPAF2, ATR, ATRAID, ATRIP, ATRN, ATRX, ATXN1, ATXN10, ATXN1L, ATXN2, ATXN2L, ATXN3, ATXN7, ATXN7L1, ATXN7L2, ATXN7L3, ATXN7L3B, AUH,
AUNIP, AUP1, AURKA, AURKAIP1, AURKB, AVEN, AVL9, AVPI1, AVPR2, AXDND1, AXIN1, AZI2, AZIN1, AZIN2, B2M, B3GALNT1, B3GALNT2, B3GALT2, B3GALT6, B3GAT3, B3GLCT, B3GNT1, B3GNT2, B3GNT3, B3GNT5,
B3GNT8, B4GALT2, B4GALT3, B4GALT4, B4GALT5, B4GALT6, B4GALT7, B9D1, B9D2, BABAM1, BABAM2, BACC1, BACE1, BACH1, BACH2, BAD, BAG1, BAG2, BAG4, BAG5, BAIAP2, BAIAP2L1, BAIAP3, BAK1, BAMBI,
BANF1, BANF2, BANP, BAP1, BARD1, BASP1, BATF2, BAX, BAZ1A, BAZ1B, BAZ2A, BAZ2B, BBC3, BBIP1, BBLN, BBOF1, BBOX1, BBS1, BBS10, BBS12, BBS2, BBS4, BBS5, BBS7, BBS9,
BBX, BCAM, BCAP29, BCAP31, BCAR3, BCAS2, BCAS3, BCAS4, BCAT1, BCAT2, BCCIP, BCDIN3D, BCKDHA, BCKDHB, BCKDK, BCL10, BCL11A, BCL11B, BCL2A1, BCL2L11, BCL2L12, BCL2L13, BCL2L2, BCL2L2-PABPN1, BCL3,
BCL7A, BCL7B, BCL7C, BCLAF1, BCO1, BCO2, BCR, BCS1L, BDH2, BDKRB1, BDKRB2, BDNF-AS, BDP1, BECN1, BEND3, BEND6, BET1, BET1L, BEX4, BFAR, BFSP1, BGLAP, BHLHE41, BICC1, BICD1,
BICD2, BICDL1, BIN3, BIRC2, BIRC3, BIRC5, BIRC6, BIVM, BKGD, BLM, BLNK, BLOC1S1, BLOC1S1-RDH5, BLOC1S2, BLOC1S3, BLOC1S4, BLOC1S5, BLOC1S5-TXNDC5, BLOC1S6, BLVRA, BLVRB, BLZF1, BMAL1, BMAL2, BMF,
BMP2, BMP2K, BMP4, BMPR1A, BMPR1B, BMPR2, BMS1, BMS1P4, BMX, BNC1, BNIP1, BNIP2, BNIP3, BNIP3L, BOC, BOD1, BOD1L1, BOK, BOK-AS1, BOLA1, BOLA3, BOLA3-DT, BOP1, BORA, BORCS6,
BORCS7, BORCS7-ASMT, BPGM, BPHL, BPNT1, BPTF, BRAF, BRAP, BRAT1, BRCA1, BRCA2, BRCC3, BRD1, BRD3, BRD4, BRD7, BRD8, BRD9, BRF2, BRI3BP, BRIP1, BRIX1, BRK1, BRME1, BRMS1,
BRMS1L, BROX, BRPF1, BRPF3, BRWD1, BRWD1-AS1, BRWD3, BSCL2, BSDC1, BST2, BTAF1, BTBD1, BTBD10, BTBD3, BTBD6, BTBD7, BTBD8, BTBD9, BTC, BTD, BTF3, BTF3L4, BTG2, BTG4, BTN2A1,
BTN2A2, BTN2A3P, BTN3A1, BTN3A2, BTN3A3, BTRC, BUB1, BUB1B, BUB3, BUD13, BUD31, BYSL, BZW1, C10orf67, C10orf88, C10orf95, C11orf24, C11ORF48, C11orf52, C11orf58, C11orf65, C11orf71, C12orf42, C12orf43, C12orf57,
C12orf60, C12orf75, C14orf119, C14orf93, C15orf40, C15orf61, C15orf62, C16orf46, C16orf86, C16orf95, C17orf100, C17orf58, C17orf75, C18ORF21, C18orf54, C19orf12, C19orf25, C19orf33, C19orf44, C19orf47, C19orf48P, C19orf53, C19orf73, C1D, C1GALT1C1,
C1orf122, C1orf159, C1orf174, C1orf198, C1orf21, C1orf216, C1orf220, C1orf226, C1orf35, C1orf50, C1orf52, C1orf53, C1orf56, C1QBP, C1QTNF1, C1QTNF6, C1R, C1RL, C1RL-AS1, C1S, C20orf144, C20orf96, C21orf58, C21orf91, C22orf23,
C22orf39, C2CD2, C2CD2L, C2CD3, C2CD4D, C2CD5, C2orf15, C2orf42, C2orf68, C2orf69, C2orf76, C2orf78, C3, C3orf18, C3orf38, C3orf52, C4orf33, C4orf36, C4orf46, C4orf51, C5orf15, C5orf22, C5orf24, C5orf34, C5orf46,
C5orf52, C5orf63, C6orf120, C6orf141, C6orf52, C6orf62, C6orf89, C7orf25, C7orf57, C8G, C8orf33, C8orf44, C8orf44-SGK3, C8orf58, C8orf74, C8orf76, C8orf82, C9orf163, C9orf40, C9orf43, C9orf72, C9orf78, C9orf85, CA12, CA13,
CA14, CA2, CA5B, CA5BP1, CA9, CAAP1, CAB39, CAB39L, CABIN1, CABLES1, CABYR, CACFD1, CACHD1, CACNB3, CACTIN, CACUL1, CACYBP, CAD, CADM1, CAGE1, CALB2, CALCOCO1, CALCOCO2, CALCRL, CALD1,
CALHM2, CALM1, CALM2, CALM3, CALML3, CALR, CALR3, CALU, CAMK4, CAMKK2, CAMKMT, CAMLG, CAMP, CAMSAP1, CAMSAP2, CAMTA1, CAMTA2, CAND1, CANT1, CANX, CAP1, CAP2, CAPG, CAPN1, CAPN15,
CAPN5, CAPN7, CAPN8, CAPNS1, CAPNS2, CAPRIN1, CAPRIN2, CAPS, CAPS2, CAPZA1, CAPZA2, CAPZB, CARD10, CARD16, CARD18, CARD19, CARD6, CARD8, CARF, CARHSP1, CARINH, CARM1, CARNMT1, CARS1, CARS2,
CASC2, CASC3, CASD1, CASK, CASKIN2, CASP10, CASP14, CASP2, CASP3, CASP4, CASP6, CASP7, CASP8, CASP8AP2, CASP9, CAT, CATSPER2P1, CATSPERD, CATSPERE, CATSPERG, CAV1, CAV2, CBFA2T2, CBFB, CBL,
CBLB, CBLL1, CBLN3, CBR1, CBR3, CBR4, CBX1, CBX3, CBX3P2, CBX4, CBX5, CBX6, CBX8, CBY1, CC2D1A, CC2D1B, CC2D2A, CC2D2B, CCAR1, CCAR2, CCBE1, CCDC102A, CCDC102B, CCDC107, CCDC110,
CCDC112, CCDC117, CCDC12, CCDC120, CCDC121, CCDC122, CCDC124, CCDC126, CCDC127, CCDC134, CCDC137, CCDC138, CCDC14, CCDC142, CCDC146, CCDC148, CCDC15, CCDC150, CCDC157, CCDC159, CCDC163, CCDC167, CCDC169, CCDC169-SOHLH2, CCDC171,
CCDC174, CCDC18, CCDC180, CCDC184, CCDC186, CCDC22, CCDC24, CCDC25, CCDC28A, CCDC28B, CCDC30, CCDC32, CCDC34, CCDC38, CCDC39, CCDC40, CCDC43, CCDC47, CCDC50, CCDC51, CCDC57, CCDC59, CCDC61, CCDC62, CCDC66,
CCDC7, CCDC71, CCDC71L, CCDC74A, CCDC77, CCDC8, CCDC80, CCDC82, CCDC83, CCDC85C, CCDC86, CCDC87, CCDC88A, CCDC9, CCDC90B, CCDC92, CCDC93, CCDC97, CCDC9B, CCM2, CCNA1, CCNA2, CCNB1, CCNB1IP1, CCNB2,
CCNC, CCND1, CCND2, CCND3, CCNDBP1, CCNE2, CCNF, CCNG1, CCNG2, CCNH, CCNJ, CCNJL, CCNK, CCNL1, CCNL2, CCNO, CCNT1, CCNT2, CCNYL1, CCP110, CCPG1, CCS, CCSAP, CCSER2, CCT2,
CCT3, CCT4, CCT5, CCT6A, CCT6A2P, CCT6B, CCT7, CCT8, CD151, CD160, CD164, CD1D, CD200, CD24, CD274, CD2AP, CD2BP2, CD320, CD40, CD46, CD47, CD55, CD58, CD59, CD63,
CD68, CD70, CD81, CD82, CD8A, CD99L2, CD99P1, CDA, CDADC1, CDAN1, CDC123, CDC14A, CDC14B, CDC16, CDC20, CDC20B, CDC23, CDC25A, CDC25B, CDC25C, CDC26, CDC27, CDC34, CDC37, CDC37L1,
CDC40, CDC42, CDC42BPA, CDC42BPB, CDC42BPG, CDC42EP2, CDC42EP3, CDC42EP4, CDC42EP5, CDC42SE1, CDC42SE2, CDC45, CDC5L, CDC6, CDC7, CDC73, CDCA2, CDCA3, CDCA4, CDCA5, CDCA7, CDCA7L, CDCA8, CDCP1, CDH11,
CDH3, CDHR2, CDIN1, CDIP1, CDIPT, CDK1, CDK10, CDK11A, CDK11B, CDK12, CDK13, CDK16, CDK17, CDK18, CDK19, CDK2, CDK20, CDK2AP1, CDK2AP2, CDK4, CDK5, CDK5R1, CDK5RAP1, CDK5RAP2, CDK5RAP3,
CDK6, CDK8, CDK9, CDKAL1, CDKL1, CDKL2, CDKL3, CDKL5, CDKN2A, CDKN2AIP, CDKN2B, CDKN2B-AS1, CDKN2C, CDKN2D, CDKN3, CDNF, CDON, CDPF1, CDS1, CDS2, CDT1, CDV3, CEACAM1, CEACAM19, CEBPD,
CEBPG, CEBPZ, CECR7, CEL, CELF1, CELF6, CELSR1, CELSR3, CEMIP, CEMP1, CENATAC, CENPA, CENPB, CENPBD1P, CENPC, CENPE, CENPF, CENPH, CENPI, CENPK, CENPL, CENPM, CENPN, CENPO, CENPP,
CENPQ, CENPS, CENPS-CORT, CENPW, CEP104, CEP112, CEP120, CEP126, CEP128, CEP131, CEP135, CEP15, CEP152, CEP162, CEP164, CEP170, CEP170B, CEP19, CEP192, CEP250, CEP290, CEP295, CEP350, CEP41, CEP44,
CEP55, CEP57, CEP57L1, CEP63, CEP68, CEP70, CEP72, CEP76, CEP78, CEP83, CEP85, CEP85L, CEP89, CEP97, CEPT1, CERCAM, CERK, CERS2, CERS4, CERS5, CERS6, CERT1, CES2, CETN2, CETN3,
CETN4P, CFAP119, CFAP126, CFAP141, CFAP184, CFAP20, CFAP206, CFAP20DC, CFAP210, CFAP263, CFAP276, CFAP298, CFAP299, CFAP300, CFAP36, CFAP410, CFAP418, CFAP43, CFAP44, CFAP45, CFAP52, CFAP53, CFAP57, CFAP61, CFAP68,
CFAP69, CFAP70, CFAP77, CFAP97, CFAP97D1, CFDP1, CFL1, CFL1P1, CFL2, CFLAR-AS1, CGB7, CGB8, CGGBP1, CGN, CGRRF1, CH25H, CHAC1, CHAC2, CHAF1A, CHAF1B, CHAMP1, CHCHD1, CHCHD2, CHCHD3, CHCHD4,
CHCHD5, CHCHD6, CHCHD7, CHD1L, CHD3, CHD4, CHD6, CHD7, CHD8, CHD9, CHEK1, CHEK2, CHERP, CHFR, CHI3L2, CHIC1, CHIC2, CHKA, CHKB, CHKB-CPT1B, CHLSN, CHM, CHMP1A, CHMP2A, CHMP2B,
CHMP3, CHMP4A, CHMP4B, CHMP4C, CHMP5, CHMP6, CHORDC1, CHP1, CHPF, CHPF2, CHPT1, CHRAC1, CHRNA5, CHRNB1, CHST10, CHST11, CHST12, CHST15, CHST4, CHST7, CHSY1, CHTF18, CHTF8, CHTOP, CHUK,
CHURC1, CHURC1-FNTB, CIAO1, CIAPIN1, CIART, CIB1, CIB2, CIC, CIDEA, CIDEB, CIDECP1, CIMIP2C, CIMIP5, CIMIP6, CINP, CIPC, CIRBP, CIRBP-AS1, CIRSR, CISD1, CISD2, CISD3, CISH, CIT, CITED2,
CITED4, CKAP2, CKAP4, CKAP5, CKLF, CKLF-CMTM1, CKS1B, CKS2, CLASP1, CLASP2, CLASRP, CLBA1, CLCA2, CLCA4, CLCC1, CLCF1, CLCN2, CLCN3, CLCN4, CLCN5, CLCN6, CLCN7, CLDN1, CLDN12, CLDN17,
CLDN20, CLDN23, CLDN25, CLDN4, CLDN7, CLDND1, CLEC16A, CLEC2B, CLEC5A, CLEC9A, CLHC1, CLIC4, CLINT1, CLIP1, CLIP2, CLK2, CLK4, CLMB, CLMN, CLMP, CLN3, CLN5, CLN6, CLN8, CLNS1A,
CLOCK, CLP1, CLPB, CLPP, CLPTM1, CLPTM1L, CLPX, CLSPN, CLSTN1, CLTA, CLTB, CLTC, CLTCL1, CLU, CLUH, CLUHP3, CLYBL, CMAHP, CMAS, CMBL, CMC1, CMC2, CMC4, CMPK1, CMSS1,
CMTM3, CMTM4, CMTM6, CMTM7, CMTR1, CMTR2, CMYA5, CNBP, CNDP2, CNEP1R1, CNIH1, CNIH4, CNKSR1, CNKSR3, CNN2, CNN3, CNNM2, CNNM3, CNNM4, CNOT1, CNOT10, CNOT11, CNOT2, CNOT3, CNOT4,
CNOT6, CNOT6L, CNOT7, CNOT8, CNP, CNPPD1, CNPY2, CNPY3, CNPY4, CNST, CNTD1, CNTF, CNTLN, CNTN1, CNTNAP3, CNTNAP3B, CNTROB, COA1, COA3, COA4, COA5, COA6, COA7, COA8, COASY,
COBLL1, COG1, COG2, COG3, COG4, COG5, COG6, COG7, COG8, COIL, COL13A1, COL16A1, COL17A1, COL18A1, COL1A1, COL23A1, COL27A1, COL4A1, COL4A2, COL4A5, COL5A2, COL6A1, COL6A4P1, COL8A1, COLGALT1,
COMMD1, COMMD10, COMMD2, COMMD3, COMMD3-BMI1, COMMD4, COMMD5, COMMD6, COMMD7, COMMD8, COMMD9, COMT, COMTD1, COPA, COPB1, COPB2, COPE, COPG1, COPG2, COPRS, COPS2, COPS3, COPS4, COPS5, COPS6,
COPS7A, COPS7B, COPS8, COPZ1, COQ10A, COQ10B, COQ2, COQ3, COQ4, COQ5, COQ6, COQ7, COQ8A, COQ8B, COQ9, CORIN, CORO1B, CORO1C, CORO2A, CORO7, CORO7-PAM16, COTL1, COX10, COX11, COX14,
COX15, COX16, COX17, COX18, COX19, COX20, COX4I1, COX5A, COX5B, COX6A1, COX6B1, COX6C, COX7A2, COX7A2L, COX7B, COX7C, COX8A, CPA4, CPA6, CPAP, CPD, CPE, CPEB2, CPEB3, CPEB4,
CPED1, CPLANE1, CPNE1, CPNE2, CPNE3, CPNE8, CPOX, CPPED1, CPQ, CPS1, CPSF1, CPSF2, CPSF3, CPSF4, CPSF4L, CPSF6, CPSF7, CPT2, CPTP, CRABP2, CRADD, CRAT, CRB3, CRBN, CRCP,
CREB1, CREB3, CREB3L2, CREB3L4, CREBBP, CREBL2, CREBRF, CREBZF, CREG1, CREG2, CRELD1, CRELD2, CREM, CRIP2, CRIPT, CRISPLD1, CRK, CRKL, CRLF3, CRLS1, CRNDE, CROT, CRTAP, CRTC1, CRTC2,
CRTC3, CRY1, CRY2, CRYAB, CRYBB2P1, CRYBG1, CRYBG2, CRYGC, CRYL1, CRYM, CRYZ, CRYZL1, CS, CSAD, CSDE1, CSE1L, CSF1, CSF1R, CSF2, CSF3, CSGALNACT1, CSGALNACT2, CSK, CSNK1A1, CSNK1D,
CSNK1G1, CSNK1G2, CSNK1G3, CSNK2A1, CSNK2A2, CSPP1, CSRNP2, CSRNP3, CSRP2, CST3, CST6, CSTA, CSTB, CSTF1, CSTF2, CSTF2T, CSTF3, CSTPP1, CT62, CTBP1, CTBP1-DT, CTBS, CTC1, CYBC1, CYREN,
CZIB, DCPH1, DEMA1, DEPP1, DGLUCY, DIPK2A, DMAC2, DMAC2L, DNAAF19, DNAAF8, DNAAF9, DNAI7, DOCK8-AS1, DORIP1, EMSY, EPCIP-AS1, EPOP, ERG28, FAAP100, FAAP24, FAM174C, FAM241A, FERRY3, FIRRM, FLACC1,
FMC1, FSAF1, GATD3, GET3, GOLM2, GON7, GPAT3, GPAT4, GPRASP3, GRK2, GRK3, HAPSTR1, HDHD5-AS1, HDIP1, HIKESHI, HPF1, HROB, IFT38, IFTAP, ILRUN, INAVA, INTS11, INTS13, INTS15, JHY,
KCNJ5-AS1, KICS2, KNL1, KPLCE, KYAT1, KYAT3, LIAT1, LINC02693, LINC02872, LINC02875, LINC03042, LTAP1, MACIR, MAIP1, MAJIN, MAPDA, MCUB, METTL26, MICOS13, MIR1915HG, MIR646HG, MISO1, MIX23, MOSMO, MRNIP,
MTNAP1, MTRES1, MTRFR, MYG1, NAXD, NAXE, NCBP3, NDUFAF8, NKAPD1, NOCT, NOPCHAP1, ODAD1, ODAD3, ODAPH, ODR4, PALM2AKAP2, PAXX, PCOTH, PEX39, PHAF1, PIERCE1, POLR1G, POPDC1, POPDC1-AS1, PRMT2IP,
PRXL2C, RAB5IF, RBIS, REX1BD, RIMOC1, RIOX1, RLIG1, RMP64, RNF32-DT, RPP38-DT, RTL10, RTRAF, RUSF1, S1PR3, SAMTOR, SELENOH, SGF29, SHFL, SHLD1, SLF1, SLIRP-OT1, SMIM29, SNHG32, SPACA9, SPATA31G1,
SPINDOC, SPMIP3, SPMIP4, SPOUT1, SPRING1, STMP1, SVBP, TEDC1, TIMM29, TLE5, TMEM250, TMEM267, TMEM268, TOP6BL, TRAPPC14, TRIR, TRMO, TSLIG2, TWNK, UQCC4, UQCC6, UTP4, VMA22, VPS35L, VPS50,
VSIR, WASHC3, WDCP, XTBD1, YJU2, YJU2B, YWHAH-AS1, ZNF22-AS1, ZNG1A, ZNG1B, ZNG1C, ZNG1E
